D5 dopamine receptor binding (GO:0031752)
Mus musculus, miEAA, GO Annotations indirect mature

microRNAs (7):
mmu-miR-466l-5p, mmu-miR-495-3p, mmu-miR-466d-5p, mmu-miR-1192, mmu-miR-706, mmu-miR-466i-5p, mmu-miR-466k
